positive regulation of fractalkine production
Sus scrofa, Gene Ontology annotations

Any process that activates or increases the frequency, rate, or extent of fractalkine production.

Identifier: GO:0032724
Synonyms: up regulation of fractalkine production; up-regulation of fractalkine production; upregulation of fractalkine production
Parent terms: is a regulation of fractalkine production; is a positive regulation of chemokine production
Regulates: positively regulates fractalkine production
Aspect: biological process
Evidence codes: IEA electronic annotation; ISS sequence or structural similarity

Genes annotated directly (1):
- AZU1 (azurocidin 1): involved in, ISS; IEA
